decreased cellular lysine level
Schizosaccharomyces pombe, PomBase single-locus phenotype annotations

A cell phenotype observed in the vegetative growth phase of the life cycle in which the amount of L-lysine measured in the cell is lower than normal.

Identifier: FYPO:0001619
Synonyms: decreased cellular L-lysine level; decreased cellular lysine level during vegetative growth; decreased level of lysine in cell; reduced cellular lysine level; reduced level of lysine in cell
Parent terms: is a decreased level of substance in cell during vegetative growth
Child terms with annotated genes: decreased vacuolar lysine level (3)

Genes whose perturbation gives this phenotype (4):
- vma1 (V-type ATPase V1 domain-containing subunit A): vma1delta (deletion, Substance quantification) PMID:19734666
- fnx2 (vacuolar amino acid transmembrane transporter Fnx2): fnx2delta (deletion, Substance quantification) PMID:18503766
- fnx1 (vacuolar amino acid transmembrane transporter Fnx1): fnx1delta (deletion, Substance quantification) PMID:18503766
- atg22 (vacuolar amino acid transmembrane transporter Atg22): atg22delta (deletion, Substance quantification) PMID:21307582

Further genes annotated to more specific terms (1):
avt3
